# Isocitric acid

Organism: Homo sapiens
Source: Harmonizome dataset HMDB Metabolites of Enzymes
Set type: metabolite
Association: protein-metabolite associations by manual literature curation
Measurement: association by literature curation

A tricarboxylic acid that is propan-1-ol with a hydrogen at each of the 3 carbon positions substituted with a carboxy group. (Chemical Entities of Biological Interest Ontology, CHEBI_30887)

Genes (7):
- IDH1 (isocitrate dehydrogenase (NADP(+)) 1)
- IDH3G (isocitrate dehydrogenase (NAD(+)) 3 non-catalytic subunit gamma)
- IDH3B (isocitrate dehydrogenase (NAD(+)) 3 non-catalytic subunit beta)
- ACO2 (aconitase 2)
- IDH2 (isocitrate dehydrogenase (NADP(+)) 2)
- ACO1 (aconitase 1)
- IDH3A (isocitrate dehydrogenase (NAD(+)) 3 catalytic subunit alpha)

Link: http://www.hmdb.ca/metabolites/HMDB00193
